Organism: Rattus norvegicus
Source: miEAA, miRTarBase mature

microRNAs (2):
rno-miR-363-3p, rno-miR-34a-5p

microRNA set: E2f3
